RTCB (Homo sapiens): relations recorded in curated interaction databases

RTCB interacts with AAR2 (BioGRID) [PMID 28515276]; ABCE1 (BioGRID) [PMID 35831314]; ABCF1 (BioGRID) [PMID 22863883]; ACE2 (BioGRID) [PMID 36057605, 36584595]; ACIN1 (BioGRID) [PMID 35271311]; ACTR2 (BioGRID) [PMID 34079125]; AGR2 (BioGRID) [PMID 30575818]; AICDA (BioGRID) [PMID 23277564]; ANKRD55 (BioGRID) [PMID 31620119]; API5 (BioGRID) [PMID 35271311]; APOBEC3B (BioGRID) [PMID 34004371]; APPL1 (IntAct/BioGRID) [PMID 25814554]; AQR (BioGRID) [PMID 35271311]; AR (BioGRID) [PMID 35785414]; ARHGAP17 (BioGRID) [PMID 35831314]; ARHGEF16 (BioGRID) [PMID 35831314]; ARIH2 (BioGRID) [PMID 31253590]; ARMC5 (BioGRID) [PMID 35687106]; ASXL2 (BioGRID) [PMID 36180891]; ASXL3 (BioGRID) [PMID 36180891]; ATF1 (BioGRID) [PMID 25192599, 29884807]; ATXN2 (BioGRID) [PMID 29395067, 35271311]; BAP1 (BioGRID) [PMID 35446349]; BIRC3 (BioGRID) [PMID 30948266]; BMI1 (IntAct/BioGRID) [PMID 24457600, 34316702].
RTCB interacts with BRD7 (BioGRID) [PMID 30940648]; BTF3 (BioGRID) [PMID 33644029]; BTRC (BioGRID) [PMID 36199071]; C19orf47 (BioGRID) [PMID 35271311]; C2orf49 (BioGRID) [PMID 22939629, 33961781, 35271311, 35831314]; CA9 (BioGRID) [PMID 23181366]; CAAP1 (BioGRID) [PMID 35271311]; CAND1 (IntAct/BioGRID) [PMID 21145461]; CAPZB (BioGRID) [PMID 35271311]; CCDC22 (BioGRID) [PMID 26344197]; CCDC8 (BioGRID) [PMID 24711643]; CCNF (BioGRID) [PMID 36114006]; CDC40 (BioGRID) [PMID 35271311]; CDC5L (IntAct/BioGRID) [PMID 20467437]; CDK7 (BioGRID) [PMID 36042349]; CDK9 (BioGRID) [PMID 26209609]; CFTR (IntAct) [PMID 36012204]; CHD3 (BioGRID) [PMID 28977666]; CHMP4C (BioGRID) [PMID 31586073]; CIAO1 (BioGRID) [PMID 37689310]; CIC (BioGRID) [PMID 29844126]; CIT (BioGRID) [PMID 31586073]; COPS5 (IntAct/BioGRID) [PMID 21145461, 31950832]; COX15 (IntAct/BioGRID) [PMID 29128334]; CRBN (BioGRID) [PMID 26990986].
RTCB interacts with CRK (IntAct/BioGRID) [PMID 25814554]; CSAG1 (IntAct) [PMID 32761762]; CUL1 (IntAct/BioGRID) [PMID 21145461]; CUL2 (IntAct/BioGRID) [PMID 21145461]; CUL3 (IntAct/BioGRID) [PMID 21145461, 35563538]; CUL4B (IntAct/BioGRID) [PMID 21145461]; CUL5 (IntAct/BioGRID) [PMID 21145461]; CUL7 (BioGRID) [PMID 24711643]; CYLD (BioGRID) [PMID 27591049]; DCAF11 (BioGRID) [PMID 37689310]; DCPS (BioGRID) [PMID 29478914]; DDRGK1 (BioGRID) [PMID 32807901]; DDX1 (IntAct/BioGRID) [PMID 22863883, 22939629, 24608264, 24981860, 26344197, 27173435 and 5 more]; DDX39B (BioGRID) [PMID 35271311]; DDX3X (BioGRID) [PMID 29395067]; DDX6 (IntAct) [PMID 26184334]; DHFR2 (BioGRID) [PMID 34079125]; DHX9 (BioGRID) [PMID 22863883]; DIAPH2 (BioGRID) [PMID 35831314]; DLD (IntAct/BioGRID) [PMID 29128334]; DLGAP4 (BioGRID) [PMID 35831314]; DNM2 (BioGRID) [PMID 26344197]; DOT1L (BioGRID) [PMID 35850772]; DPH2 (BioGRID) [PMID 26344197]; ECPAS (BioGRID) [PMID 26344197].
RTCB interacts with EEF1A1 (BioGRID) [PMID 26344197]; EFTUD2 (BioGRID) [PMID 28515276]; EIF2B2 (BioGRID) [PMID 22863883]; EIF2B3 (BioGRID) [PMID 22863883]; EIF4B (BioGRID) [PMID 29228324]; EMC4 (BioGRID) [PMID 27342126]; EP300 (BioGRID) [PMID 30110629, 33742100]; EPN3 (BioGRID) [PMID 35271311]; ERH (BioGRID) [PMID 35271311]; ESR1 (IntAct/BioGRID) [PMID 20348541, 31527615]; ESR2 (IntAct) [PMID 21182203]; FAM98A (BioGRID) [PMID 35271311]; FAM98B (IntAct/DIP/BioGRID) [PMID 22939629, 24608264, 24870230, 26344197, 30833792, 35271311 and 1 more]; FBXW11 (BioGRID) [PMID 25515538]; FBXW7 (BioGRID) [PMID 33658012]; FLII (BioGRID) [PMID 22863883]; FN1 (IntAct/BioGRID) [PMID 19738201]; FOXC1 (BioGRID) [PMID 34551306]; FUS (IntAct/BioGRID) [PMID 25192599, 27460707, 29884807]; FXR2 (BioGRID) [PMID 29395067]; FYTTD1 (BioGRID) [PMID 35271311]; FZR1 (BioGRID) [PMID 33306668]; G3BP1 (BioGRID) [PMID 26777405]; GABARAP (IntAct) [PMID 20562859]; GABARAPL1 (IntAct) [PMID 20562859].
RTCB interacts with GABARAPL2 (IntAct) [PMID 20562859]; GATA4 (BioGRID) [PMID 35182466]; GNB2 (BioGRID) [PMID 37689310]; H2AC4 (BioGRID) [PMID 27248496]; H2AC8 (BioGRID) [PMID 27248496]; H2BC3 (BioGRID) [PMID 27248496]; H4C1 (BioGRID) [PMID 27248496, 30804502]; H4C11 (BioGRID) [PMID 27248496, 30804502]; H4C12 (BioGRID) [PMID 27248496, 30804502]; H4C13 (BioGRID) [PMID 27248496, 30804502]; H4C14 (BioGRID) [PMID 27248496, 30804502]; H4C15 (BioGRID) [PMID 27248496, 30804502]; H4C16 (BioGRID) [PMID 27248496, 30804502]; H4C2 (BioGRID) [PMID 27248496, 30804502]; H4C3 (BioGRID) [PMID 27248496, 30804502]; H4C4 (BioGRID) [PMID 27248496, 30804502]; H4C5 (BioGRID) [PMID 27248496, 30804502]; H4C6 (BioGRID) [PMID 27248496, 30804502]; H4C8 (BioGRID) [PMID 27248496, 30804502]; H4C9 (BioGRID) [PMID 27248496, 30804502]; HDAC1 (IntAct/BioGRID) [PMID 27173435]; HEXIM1 (BioGRID) [PMID 29845934]; HNF4A (BIND) [PMID 14988562]; HNRNPA1 (BioGRID) [PMID 25324306]; HNRNPA3 (BioGRID) [PMID 35271311].
RTCB interacts with HNRNPH1 (BioGRID) [PMID 26344197]; HNRNPM (BioGRID) [PMID 22863883, 26344197]; HNRNPR (BioGRID) [PMID 35271311]; HNRNPU (IntAct/BioGRID) [PMID 26496610, 35271311]; HSD17B10 (IntAct/BioGRID) [PMID 29128334]; HSPA1A (BioGRID) [PMID 32687490]; HSPA1B (BioGRID) [PMID 32687490]; HSPA7 (BioGRID) [PMID 32687490]; HSPA8 (BioGRID) [PMID 32687490]; IGF2BP3 (BioGRID) [PMID 22863883]; ILF2 (BioGRID) [PMID 22863883]; ITFG1 (BioGRID) [PMID 25437307]; JUN (IntAct) [PMID 25609649]; KAT6A (BioGRID) [PMID 36180891]; KIF14 (BioGRID) [PMID 31586073]; KIF20A (BioGRID) [PMID 31586073]; KIF23 (BioGRID) [PMID 31586073]; KLF4 (IntAct/BioGRID) [PMID 35140242]; KNOP1 (BioGRID) [PMID 35271311]; KRAS (BioGRID) [PMID 27684187]; KRT18 (BioGRID) [PMID 22863883]; KTN1 (BioGRID) [PMID 35271311]; L1TD1 (IntAct) [PMID 25702638]; LAMTOR1 (BioGRID) [PMID 34079125]; LARP4B (BioGRID) [PMID 29395067].
RTCB interacts with LGALS9 (BioGRID) [PMID 31995728]; LIN28A (IntAct) [PMID 34816099]; LINC01554 (BioGRID) [PMID 30809309]; LRRFIP1 (BioGRID) [PMID 22863883]; LRRK2 (IntAct) [PMID 31046837]; LSM12 (BioGRID) [PMID 29395067]; MAGOH (BioGRID) [PMID 35271311]; MAP1LC3A (IntAct) [PMID 20562859]; MAP1LC3B (IntAct/BioGRID) [PMID 20562859, 33545068]; MAP2K2 (IntAct/BioGRID) [PMID 32707033]; MAP2K7 (IntAct/BioGRID) [PMID 32707033]; MAPT (IntAct) [PMID 26269332, 35063084]; MARK3 (IntAct/BioGRID) [PMID 32707033]; MATN2 (BioGRID) [PMID 27684187]; MATR3 (IntAct/BioGRID) [PMID 26496610, 29511296]; MCRIP1 (BioGRID) [PMID 35271311]; MEX3B (BioGRID) [PMID 29395067]; MIR1-1 (BioGRID) [PMID 28431233]; MIR1-2 (BioGRID) [PMID 28431233]; MIR106A (BioGRID) [PMID 28431233]; MIR106B (BioGRID) [PMID 28431233]; MIR107 (BioGRID) [PMID 28431233]; MIR10B (BioGRID) [PMID 28431233]; MIR122 (BioGRID) [PMID 28431233]; MIR128-1 (BioGRID) [PMID 28431233].
RTCB interacts with MIR128-2 (BioGRID) [PMID 28431233]; MIR138-1 (BioGRID) [PMID 28431233]; MIR138-2 (BioGRID) [PMID 28431233]; MIR140 (BioGRID) [PMID 28431233]; MIR141 (BioGRID) [PMID 28431233]; MIR143 (BioGRID) [PMID 28431233]; MIR145 (BioGRID) [PMID 28431233]; MIR155 (BioGRID) [PMID 28431233]; MIR15A (BioGRID) [PMID 28431233]; MIR15B (BioGRID) [PMID 28431233]; MIR16-1 (BioGRID) [PMID 28431233]; MIR16-2 (BioGRID) [PMID 28431233]; MIR17 (BioGRID) [PMID 28431233]; MIR18A (BioGRID) [PMID 28431233]; MIR18B (BioGRID) [PMID 28431233]; MIR199A1 (BioGRID) [PMID 28431233]; MIR199A2 (BioGRID) [PMID 28431233]; MIR19A (BioGRID) [PMID 28431233]; MIR19B1 (BioGRID) [PMID 28431233]; MIR19B2 (BioGRID) [PMID 28431233]; MIR200A (BioGRID) [PMID 28431233]; MIR200B (BioGRID) [PMID 28431233]; MIR200C (BioGRID) [PMID 28431233]; MIR205 (BioGRID) [PMID 28431233]; MIR206 (BioGRID) [PMID 28431233].
RTCB interacts with MIR20A (BioGRID) [PMID 28431233]; MIR20B (BioGRID) [PMID 28431233]; MIR21 (BioGRID) [PMID 28431233]; MIR214 (BioGRID) [PMID 28431233]; MIR221 (BioGRID) [PMID 28431233]; MIR222 (BioGRID) [PMID 28431233]; MIR25 (BioGRID) [PMID 28431233]; MIR29A (BioGRID) [PMID 28431233]; MIR29B1 (BioGRID) [PMID 28431233]; MIR29B2 (BioGRID) [PMID 28431233]; MIR29C (BioGRID) [PMID 28431233]; MIR31 (BioGRID) [PMID 28431233]; MIR34A (BioGRID) [PMID 28431233]; MIR34B (BioGRID) [PMID 28431233]; MIR34C (BioGRID) [PMID 28431233]; MIR363 (BioGRID) [PMID 28431233]; MIR429 (BioGRID) [PMID 28431233]; MIR451A (BioGRID) [PMID 28431233]; MIR7-2 (BioGRID) [PMID 28431233]; MIR7-3 (BioGRID) [PMID 28431233]; MIR9-1 (BioGRID) [PMID 28431233]; MIR9-2 (BioGRID) [PMID 28431233]; MIR9-3 (BioGRID) [PMID 28431233]; MIR92A1 (BioGRID) [PMID 28431233]; MIR92A2 (BioGRID) [PMID 28431233].
RTCB interacts with MIR93 (BioGRID) [PMID 28431233]; MIR98 (BioGRID) [PMID 28431233]; MIRLET7A1 (BioGRID) [PMID 28431233]; MIRLET7A2 (BioGRID) [PMID 28431233]; MIRLET7A3 (BioGRID) [PMID 28431233]; MIRLET7B (BioGRID) [PMID 28431233]; MIRLET7C (BioGRID) [PMID 28431233]; MIRLET7D (BioGRID) [PMID 28431233]; MIRLET7E (BioGRID) [PMID 28431233]; MIRLET7F1 (BioGRID) [PMID 28431233]; MIRLET7F2 (BioGRID) [PMID 28431233]; MIRLET7G (BioGRID) [PMID 28431233]; MIRLET7I (BioGRID) [PMID 28431233]; MOB3C (BioGRID) [PMID 37536630]; MRE11 (BioGRID) [PMID 22863883]; MTA2 (IntAct/BioGRID) [PMID 27173435]; MTMR12 (BioGRID) [PMID 26344197]; MYC (BioGRID) [PMID 29467282, 35013218, 36424410]; MYCN (BioGRID) [PMID 35013218]; N4BP2 (BioGRID) [PMID 35271311]; NAA40 (BioGRID) [PMID 33916271]; NANOG (BioGRID) [PMID 26687479]; NBEAL2 (IntAct) [PMID 29187380]; NCBP3 (IntAct/BioGRID) [PMID 32960270, 35271311]; NDRG1 (BioGRID) [PMID 26344197].
RTCB interacts with NMT1 (BioGRID) [PMID 22863883]; NPM1 (IntAct/BioGRID) [PMID 26496610]; NR2C2 (BioGRID) [PMID 30463901]; NR4A1 (BioGRID) [PMID 33087562]; NSA2 (IntAct/BioGRID) [PMID 30833792]; NTRK1 (BioGRID) [PMID 25921289]; NUFIP2 (BioGRID) [PMID 29395067]; NUPR1 (BioGRID) [PMID 32780723]; OBSL1 (BioGRID) [PMID 24711643]; OGT (BioGRID) [PMID 32994395]; OTUB2 (BioGRID) [PMID 30662561]; PABPC1 (IntAct/BioGRID) [PMID 26496610, 29395067]; PAFAH1B2 (BioGRID) [PMID 26344197]; PFN1 (BioGRID) [PMID 33596420]; PHB1 (BioGRID) [PMID 27025967]; PLEKHA4 (BioGRID) [PMID 31091453]; PLS3 (BioGRID) [PMID 35831314]; POLD1 (BioGRID) [PMID 27684187]; POLDIP3 (BioGRID) [PMID 35271311]; POLR1C (BioGRID) [PMID 22863883]; POU5F1 (BioGRID) [PMID 26687479]; PPP1R8 (BioGRID) [PMID 26344197]; PPT1 (BioGRID) [PMID 26217791]; PRC1 (BioGRID) [PMID 31586073]; PRKDC (BioGRID) [PMID 22863883].
RTCB interacts with PRKN (BioGRID) [PMID 35256949, 35509820]; PRMT1 (BioGRID) [PMID 34728620]; PRPF6 (BioGRID) [PMID 35271311]; PRPF8 (BioGRID) [PMID 35271311]; PRPH (BioGRID) [PMID 34079125]; PRPSAP2 (BioGRID) [PMID 35271311]; PSMD14 (BioGRID) [PMID 30745168]; PSPC1 (BioGRID) [PMID 35271311]; PTOV1 (IntAct/BioGRID) [PMID 27173435]; PTPN21 (BioGRID) [PMID 28675297]; QARS1 (BioGRID) [PMID 22863883]; RAD18 (BioGRID) [PMID 31076518]; RAF1 (BioGRID) [PMID 36244648]; RARA (BioGRID) [PMID 26496610]; RAVER1 (BioGRID) [PMID 26344197]; RBM39 (BioGRID) [PMID 28302793]; RBMS1 (BioGRID) [PMID 29395067]; RC3H1 (BioGRID) [PMID 30209976]; RC3H2 (BioGRID) [PMID 30209976]; RCHY1 (BioGRID) [PMID 34091597]; RECQL (BioGRID) [PMID 35831314]; RECQL4 (BioGRID) [PMID 29229926]; RFC2 (BioGRID) [PMID 22863883]; RFC4 (BioGRID) [PMID 22863883]; RFX3 (IntAct/BioGRID) [PMID 27173435].
RTCB interacts with RIGI (BioGRID) [PMID 32513696]; RIN3 (IntAct/BioGRID) [PMID 32552912]; RIOK1 (BioGRID) [PMID 21081503]; RNF113A (BioGRID) [PMID 35819319]; RNF181 (BioGRID) [PMID 29511261]; RPL10 (IntAct/BioGRID) [PMID 26496610]; RPL26L1 (BioGRID) [PMID 22863883]; RPL27 (BioGRID) [PMID 22863883]; RPLP1 (BioGRID) [PMID 35271311]; RPS16 (BioGRID) [PMID 35271311]; RPS2 (BioGRID) [PMID 35271311]; RPS4X (BioGRID) [PMID 35271311]; RPS6KB2 (BioGRID) [PMID 25324306]; RPS7 (BioGRID) [PMID 35271311]; RTRAF (IntAct/BioGRID) [PMID 22863883, 22939629, 24608264, 24981860, 26344197, 30833792 and 1 more]; RYBP (IntAct) [PMID 34316702]; SAMD4A (IntAct/BioGRID) [PMID 30833792]; SAP18 (BioGRID) [PMID 35271311]; SARNP (BioGRID) [PMID 35271311]; SEC31A (BioGRID) [PMID 35831314]; SEPHS1 (BioGRID) [PMID 26344197]; SIRT7 (BioGRID) [PMID 22586326]; SNAI1 (BioGRID) [PMID 29331416]; SNRNP70 (BioGRID) [PMID 29802200]; SNW1 (IntAct/BioGRID) [PMID 20467437].
RTCB interacts with SOAT1 (IntAct/BioGRID) [PMID 29128334]; SOX2 (BioGRID) [PMID 34732716]; SPATS2 (BioGRID) [PMID 35271311]; SPOP (BioGRID) [PMID 32905556]; STAU1 (BioGRID) [PMID 30948266]; TDRD3 (BioGRID) [PMID 29395067]; TENT5C (BioGRID) [PMID 32963011]; TEX101 (IntAct/BioGRID) [PMID 30097533]; THOC1 (BioGRID) [PMID 35271311]; THOC7 (BioGRID) [PMID 35271311]; TIFAB (IntAct) [PMID 32101751]; TIPARP (BioGRID) [PMID 35439318]; TMPO (BioGRID) [PMID 28902428]; TNIP2 (BioGRID) [PMID 27609421]; TP73 (BioGRID) [PMID 20308539]; TRIM25 (IntAct/BioGRID) [PMID 22810585, 28169297, 29117863]; TRIM28 (BioGRID) [PMID 29955894]; TRIM31 (BioGRID) [PMID 34650049]; TRIM50 (BioGRID) [PMID 28431233]; TRIM67 (BioGRID) [PMID 36215168]; TRMT10C (IntAct) [PMID 18984158]; UBAP2L (BioGRID) [PMID 29395067]; UBE2M (BioGRID) [PMID 28581483]; UBE2O (BioGRID) [PMID 36273042]; UCP3 (BioGRID) [PMID 30295819].
RTCB interacts with UFD1 (BioGRID) [PMID 26344197]; UFL1 (BioGRID) [PMID 32807901]; UNK (BioGRID) [PMID 25737280]; USP10 (BioGRID) [PMID 32382008]; USP15 (BioGRID) [PMID 28276505]; VCL (BIND) [PMID 15163412]; VDAC1 (IntAct/BioGRID) [PMID 29128334]; VIM (BioGRID) [PMID 34079125]; WDR12 (BioGRID) [PMID 26344197]; WDR5 (BioGRID) [PMID 33022573]; WDR76 (BioGRID) [PMID 27248496]; WWP2 (BioGRID) [PMID 31048545]; XPO1 (BioGRID) [PMID 26673895]; XYLT2 (IntAct/BioGRID) [PMID 27173435]; YBX3 (BioGRID) [PMID 22863883]; YTHDF2 (BioGRID) [PMID 29395067]; YTHDF3 (BioGRID) [PMID 29395067]; YWHAG (IntAct/BioGRID) [PMID 36931259]; YWHAH (IntAct/BioGRID) [PMID 36931259]; YWHAQ (IntAct/BioGRID) [PMID 36931259]; YWHAZ (IntAct) [PMID 15161933]; ZBTB10 (BioGRID) [PMID 30629181]; ZBTB18 (IntAct) [PMID 35800763]; ZBTB8OS (IntAct/DIP) [PMID 24870230]; ZC3H11A (BioGRID) [PMID 35271311].
RTCB interacts with ZC3H18 (BioGRID) [PMID 29298432]; ZEB1 (BioGRID) [PMID 34462429]; ZFC3H1 (BioGRID) [PMID 35271311]; ZNF326 (BioGRID) [PMID 35271311]; ZRANB1 (BioGRID) [PMID 35944360].
RTCB is affected by manganese(2+) (IntAct) [PMID 14681455, 21311021, 24608264, 24870230].
RTCB is in a complex with C2orf49 (IntAct/CORUM) [PMID 14681455, 21311021, 24608264, 24870230]; DDX1 (IntAct/CORUM) [PMID 14681455, 21311021, 24608264, 24870230]; FAM98A (IntAct) [PMID 14681455, 21311021, 24608264, 24870230]; FAM98B (IntAct/CORUM) [PMID 14681455, 21311021, 24608264, 24870230]; RTRAF (IntAct/CORUM) [PMID 14681455, 21311021, 24608264, 24870230]; ZBTB8OS (IntAct) [PMID 14681455, 21311021, 24608264, 24870230].